# Kinome_3733

Organism: Homo sapiens
Source: DSigDB
Evidence: kinase inhibitor profiling, Roche panel

Targets (3):
- AURKA (aurora kinase A): Ki 10.0 nM
- JAK2 (Janus kinase 2): Ki 5.01187 nM
- JAK3 (Janus kinase 3): Ki 5.01187 nM
